Organism: Homo sapiens
Source: Human Phenotype Ontology gene annotations

Genes with this phenotype in their diseases (23):
- CLN8 (CLN8 transmembrane ER and ERGIC protein): Northern epilepsy (ORPHA:1947, frequent)
- SCN1A (sodium voltage-gated channel alpha subunit 1): Dravet syndrome (ORPHA:33069, occasional)
- PCDH19 (protocadherin 19): Dravet syndrome (ORPHA:33069, occasional)
- GLUD1 (glutamate dehydrogenase 1): Hyperinsulinism-hyperammonemia syndrome (ORPHA:35878, frequent)
- SCN2A (sodium voltage-gated channel alpha subunit 2): Dravet syndrome (ORPHA:33069, occasional)
- ATXN10 (ataxin 10): Spinocerebellar ataxia type 10 (ORPHA:98761, frequent)
- GRIN2A (glutamate ionotropic receptor NMDA type subunit 2A): Rolandic epilepsy-speech dyspraxia syndrome (ORPHA:163721, frequent); Landau-Kleffner syndrome (ORPHA:98818, frequent)
- CPLX1 (complexin 1): developmental and epileptic encephalopathy, 63 (OMIM:617976, 1/3)
- CNTNAP2 (contactin associated protein 2): CNTNAP2-related developmental and epileptic encephalopathy (ORPHA:163681, frequent)
- SCN9A (sodium voltage-gated channel alpha subunit 9): Dravet syndrome (ORPHA:33069, occasional)
- LGI1 (leucine rich glioma inactivated 1): developmental and epileptic encephalopathy 121 (OMIM:621475, 1/4)
- PLPBP (pyridoxal phosphate binding protein): Pyridoxine-dependent-developmental and epileptic encephalopathy (ORPHA:3006, occasional)
- SCN1B (sodium voltage-gated channel beta subunit 1): Dravet syndrome (ORPHA:33069, occasional)
- TBC1D2B (TBC1 domain family member 2B): neurodevelopmental disorder with seizures and gingival overgrowth (OMIM:619323, 1/4)
- ALDH7A1 (aldehyde dehydrogenase 7 family member A1): Pyridoxine-dependent-developmental and epileptic encephalopathy (ORPHA:3006, occasional)
- ALG11 (ALG11 alpha-1,2-mannosyltransferase): ALG11-congenital disorder of glycosylation (OMIM:613661, 2/2)
- KCNC1 (potassium voltage-gated channel subfamily C member 1): progressive myoclonic epilepsy type 7 (OMIM:616187, 16/16)
- GABRA1 (gamma-aminobutyric acid type A receptor subunit alpha1): Dravet syndrome (ORPHA:33069, occasional)
- PIDD1 (p53-induced death domain protein 1): intellectual developmental disorder, autosomal recessive 75, with neuropsychiatric features and variant lissencephaly (OMIM:619827, 2/12)
- TBCK (TBC1 domain containing kinase): TBCK-related encephalopathy-severe hypotonia-craniofacial dysmorphism syndrome (ORPHA:488632, occasional)
- SRPX2 (sushi repeat containing protein X-linked 2): Rolandic epilepsy-speech dyspraxia syndrome (ORPHA:163721, frequent)
- GABRG2 (gamma-aminobutyric acid type A receptor subunit gamma2): Dravet syndrome (ORPHA:33069, occasional)
- GNB1 (G protein subunit beta 1): Global developmental delay-neuro-ophthalmological abnormalities-seizures-intellectual disability syndrome (ORPHA:488613, occasional); intellectual developmental disorder, autosomal dominant 42 (OMIM:616973, 3/13)

Further genes annotated to more specific terms (257):
AARS1, AASS, ABAT, ABCC8, ACTL6B, ADGRG1, ADGRV1, AFG2A, AIMP2, AKT3, ALDH4A1, ALG13, ALG14, ALG2, ALG3, AMT, AP2M1, AP3B2, APC2, ARFGEF1, ARFGEF2, ARV1, ARX, ASNS, ASPA,
ATAD1, ATN1, ATP1A2, ATP1A3, ATP6V0A1, ATP6V1A, ATP7A, BAIAP2, BRAT1, C1QBP, CACNA1A, CACNA1B, CACNA1E, CACNA1H, CACNA2D1, CACNB4, CAMSAP1, CAPRIN1, CASK, CCDC88A, CDK19, CDK5, CDKL5, CELF2, CHASERR,
CHD2, CILK1, CLCN2, CLTC, CNKSR2, CNPY3, COL4A2, COQ4, COX4I1, CPA6, CSTB, CTNNA2, CUL3, CUX2, CYFIP2, D2HGDH, DALRD3, DCX, DEPDC5, DHDDS, DMXL2, DNM1, DNM2, DOCK7, DOLK,
DPAGT1, DPM2, EEF1A2, EFHC1, ELFN1, EPG5, EPM2A, ERMARD, ESAM, EXOC8, FBXO28, FGF12, FGF13, FH, FOXG1, FZR1, GABBR2, GABRA2, GABRA5, GABRB1, GABRB2, GABRB3, GABRD, GAD1, GCSH,
GFM2, GLS, GLYCTK, GNAO1, GNB5, GOLGA2, GOSR2, GRIN1, GRIN2B, GRIN2D, GRM7, GRN, GUF1, HCFC1, HCN1, HIBCH, HID1, HMGCL, IARS2, IER3IP1, INPP4A, JKAMP, JRK, KCNA1, KCNA2,
KCNB1, KCNC2, KCNH5, KCNJ11, KCNMA1, KCNQ2, KCNQ3, KCNT1, KCNT2, KLHL20, LONP1, MCCC1, MDGA2, MDH1, MED17, MFF, MGAT2, MOGS, MPDU1, MSL2, MT-TL1, MTOR, NACC1, NARS2, NAXD,
NDUFAF8, NECAP1, NEDD4L, NEUROD2, NEXMIF, NF1, NHLRC1, NPRL2, NPRL3, NSF, NTRK2, NUS1, OPA1, OTUD7A, PACS2, PAFAH1B1, PARS2, PCDH12, PDHA1, PGAP2, PGAP3, PHACTR1, PHGDH, PI4K2A, PI4KA,
PIGA, PIGL, PIGO, PIGP, PIGQ, PIGS, PIGT, PIGV, PIGW, PIGY, PIK3CA, PLAA, PLCB1, PNKP, PNPO, PPFIBP1, PPP3CA, PRICKLE1, PRKAG2, PRNP, PRRT2, PSAT1, PTPN23, PTS, RHOBTB2,
ROGDI, RUSC2, SAMD12, SATB1, SCARB2, SCN3A, SCN8A, SETBP1, SETD1B, SIK1, SLC12A5, SLC13A5, SLC1A2, SLC1A4, SLC25A22, SLC25A46, SLC2A1, SLC32A1, SLC35A2, SLC38A3, SLC39A8, SLC6A1, SMC1A, SPOUT1, SPTAN1,
SPTBN1, ST3GAL3, STARD7, STX1B, STXBP1, SV2A, SYNGAP1, SYNJ1, SYT1, SZT2, TBC1D24, TBL1XR1, TGFB1, TIMM50, TRA2B, TRAK1, TRAPPC12, TRIM8, TUBB2A, UBA5, UFC1, UFSP2, UGDH, UNC13A, UPB1,
VARS2, WDR45, YEATS2, YWHAG, ZNF148, ZNF526, ZNHIT3

Phenotype: EEG with generalized epileptiform discharges
EEG discharges recorded on the entire scalp typically seen in persons with epilepsy.
Identifier: HP:0011198
Synonyms: EEG with generalised epileptiform discharges
Parent terms: is a Interictal epileptiform activity
Child terms with annotated genes: Hypsarrhythmia (199); EEG with spike-wave complexes (86); EEG with burst suppression (68); EEG with generalized sharp slow waves (10); EEG with generalized spikes (2); EEG with generalized polyspikes (7)
